Organism: Saccharomyces cerevisiae S288C
Source: Saccharomyces Genome Database phenotype annotations

Genes whose perturbation gives this phenotype (1):
- TUB2 (beta-tubulin): reduction of function, classical genetics PMID:30674462

Further genes annotated to more specific terms (1):
- KAP123 (karyopherin KAP123)

Phenotype: mitotic cell cycle: delayed
A cycle of DNA replication and cell division via mitosis.
Child terms with annotated genes: mitotic cell cycle: delayed (benomyl) (1)
